PMC4695334-mmc3.xls-MDA SMAD3 DNA Me-MDA-unique Genes SMAD3
Homo sapiens, Enrichr library Rummagene transcription factors

Study: PMC4695334
Set type: gene sets mined from supplementary tables of open-access papers
Resource: https://rummagene.com/

Genes (43):
- ABHD12 (abhydrolase domain containing 12, lysophospholipase)
- ACTG2 (actin gamma 2, smooth muscle)
- ADAMTS6 (ADAM metallopeptidase with thrombospondin type 1 motif 6)
- ANKRD1 (ankyrin repeat domain 1)
- APBB1IP (amyloid beta precursor protein binding family B member 1 interacting protein)
- ARHGAP22 (Rho GTPase activating protein 22)
- ASB1 (ankyrin repeat and SOCS box containing 1)
- CCN2 (cellular communication network factor 2)
- CMKLR1 (chemerin chemokine-like receptor 1)
- COL27A1 (collagen type XXVII alpha 1 chain)
- CTNS (cystinosin, lysosomal cystine transporter)
- CYP26B1 (cytochrome P450 family 26 subfamily B member 1)
- DHRS2 (dehydrogenase/reductase 2)
- DKK3 (dickkopf Wnt signaling pathway inhibitor 3)
- DNAJB5 (DnaJ heat shock protein family (Hsp40) member B5)
- FHL3 (four and a half LIM domains 3)
- GNG2 (G protein subunit gamma 2)
- GPAM (glycerol-3-phosphate acyltransferase, mitochondrial)
- GSTO1 (glutathione S-transferase omega 1)
- IGFBP6 (insulin like growth factor binding protein 6)
- ITGB1 (integrin subunit beta 1)
- JMJD6 (jumonji domain containing 6, arginine demethylase and lysine hydroxylase)
- MPP4 (MAGUK p55 scaffold protein 4)
- MTHFD1L (methylenetetrahydrofolate dehydrogenase (NADP+ dependent) 1 like)
- NOP58 (NOP58 ribonucleoprotein)
- NRP1 (neuropilin 1)
- NT5DC2 (5'-nucleotidase domain containing 2)
- NXT1 (nuclear transport factor 2 like export factor 1)
- PHLDB1 (pleckstrin homology like domain family B member 1)
- RFTN1 (raftlin, lipid raft linker 1)
- RHBDF2 (rhomboid 5 homolog 2)
- RUSC2 (RUN and SH3 domain containing 2)
- SACS (sacsin molecular chaperone)
- SGCA (sarcoglycan alpha)
- SRGN (serglycin)
- ST3GAL5 (ST3 beta-galactoside alpha-2,3-sialyltransferase 5)
- TIAM2 (TIAM Rac1 associated GEF 2)
- TLN1 (talin 1)
- TMEM145 (transmembrane protein 145)
- TRIO (trio Rho guanine nucleotide exchange factor)
- VASH1 (vasohibin 1)
- WDR54 (WD repeat domain 54)
- ZC3H12C (zinc finger CCCH-type containing 12C)
